cerebral malaria
Homo sapiens, Alliance of Genome Resources disease annotations

A malaria that involves neurologic damage resulting from blockage of the blood vessels, caused due to the infection of the red blood cells by Plasmodium species.

Identifier: DOID:14069
Synonyms: malarial encephalitis; Malaria Meningitis
Parent terms: is a malaria; is a Central Nervous System Protozoal Infections
Evidence codes: IAGP association of genotype and phenotype; IDA direct assay

Associated genes (2):
- ACE2 (angiotensin converting enzyme 2): implicated, IAGP PMID:20117248
- NRG1 (neuregulin 1): implicated, IDA PMID:24433482
